InterPro Predicted Protein Domain Annotations
Organism: Homo sapiens
Source: Harmonizome
Protein domains predicted for gene products based on sequence similarity to known domain signatures

## Ectonucleotide pyrophosphatase/phosphodiesterase family member 6
Genes: ENPP6

## Sickle tail protein
Genes: KIAA1217

## G protein-coupled receptor 4 orphan
Genes: GPR4

## DHHA2 domain
Genes: PRUNE1, PRUNE2

## Vacuolar protein sorting-associated protein 8, central domain
Genes: VPS8

## Cysteine-tRNA ligase
Genes: CARS1, CARS2

## Interleukin-23 alpha
Genes: IL23A

## Pyridoxine 5'-phosphate oxidase, dimerisation, C-terminal
Genes: PNPO

## Zinc finger CCCH-type antiviral protein 1-like
Genes: ZC3HAV1L

## Pseudouridine synthase I, TruA, N-terminal
Genes: PUS1, PUS3, PUSL1

## PQ-loop repeat
Genes: CTNS, MPDU1, SLC66A2, SLC66A1, SLC66A3

## Dual oxidase 1
Genes: DUOX1

## Phenylacetic acid degradation-related domain
Genes: ACOT13

## PDZ domain-containing protein MAGIX
Genes: MAGIX

## UPF0524 family
Genes: C3orf70

## CENP-C, middle DNMT3B-binding domain
Genes: CENPC

## Coiled-coil domain-containing protein 160
Genes: CCDC160

## Voltage-dependent calcium channel, L-type, beta subunit
Genes: CACNB1, CACNB2, CACNB3, CACNB4

## DNA primase, large subunit, eukaryotic
Genes: PRIM2

## ATPase, F1 complex, gamma subunit conserved site
Genes: ATP5F1C

## 5'-AMP-activated protein kinase catalytic subunit alpha-1
Genes: PRKAA1

## DNA damage-inducible transcript 3
Genes: DDIT3

## F-actin binding
Genes: ABL1, ABL2

## Glycosyl transferase, family 11
Genes: FUT1, FUT2

## CEP170, C-terminal
Genes: CEP170, CEP170B

## Cytochrome c oxidase assembly protein CtaG/Cox11
Genes: COX11, METTL17

## Neuromedin U, C-terminal
Genes: NMU

## ThiamineS/Molybdopterin converting factor subunit 1
Genes: MOCS2

## RNA polymerase, Rpb8
Genes: POLR2H

## Zinc finger protein 18
Genes: ZNF18

